rno05216 Thyroid cancer
Rattus norvegicus, miEAA, miRWalk Pathways mature

microRNAs (13):
- rno-let-7a-5p
- rno-miR-15a-5p
- rno-miR-16-5p
- rno-miR-18a-5p
- rno-miR-27a-3p
- rno-miR-27b-3p
- rno-miR-290
- rno-miR-30a-5p
- rno-miR-30b-5p
- rno-miR-30c-5p
- rno-miR-30d-5p
- rno-miR-30e-5p
- rno-miR-322-5p
